potassium ion homeostasis
Sus scrofa, Gene Ontology annotations

Any process involved in the maintenance of an internal steady state of potassium ions within an organism or cell.

Identifier: GO:0055075
Parent terms: is a monoatomic cation homeostasis; is a inorganic ion homeostasis
Child terms with annotated genes: intracellular potassium ion homeostasis (12)
Aspect: biological process
Evidence codes: IEA electronic annotation

Genes annotated directly (3):
- KCNH2 (potassium voltage-gated channel subfamily H member 2): involved in, IEA
- KCNQ1 (potassium voltage-gated channel subfamily Q member 1): involved in, IEA
- WNK1 (WNK lysine deficient protein kinase 1): involved in, IEA

Further genes annotated to more specific terms (12):
A0A287AXL4, ATP12A, ATP1A1, ATP1A2, ATP1A3, ATP1A4, ATP1B1, ATP1B2, ATP1B3, ATP4A, ATP4B, KCNJ13
